BIOCARTA_CTL_PATHWAY
Rattus norvegicus, MSigDB C2, Enrichment Map gene sets

Note: members projected from human orthologs

Genes (11):
- Cd3g (CD3 gamma subunit of T-cell receptor complex)
- Itgal (integrin subunit alpha L)
- Cd247 (Cd247 molecule)
- Cd3d (CD3 delta subunit of T-cell receptor complex)
- Faslg (Fas ligand)
- Prf1 (perforin 1)
- B2m (beta-2 microglobulin)
- Itgb2 (integrin subunit beta 2)
- Cd3e (CD3 epsilon subunit of T-cell receptor complex)
- Fas (Fas cell surface death receptor)
- Icam1 (intercellular adhesion molecule 1)
